Adult Leiomyosarcoma
Homo sapiens, Harmonizome dataset DisGeNET Gene-Disease Associations

Link: https://www.disgenet.org/browser/0/1/0/C0278607
Set type: disease
Association: gene-disease associations curated from genetic association studies
Measurement: genetic association by data aggregation from genome-wide association and other genetic association studies

Genes (126):
ACTB, ACVRL1, AGTR2, AKT1, ALK, ARL4C, ATM, AXL, AZIN2, BCL2, BGN, BRCA1, CALD1, CCDC6, CD163, CD274, CD34, CDH1, CDH2, CDK8, CDKN2A, CDO1, CETN1, COIL, COL1A1,
CSF1, CXCL8, DAP, DDIT3, DES, DHCR24, DPEP1, E2F1, ELN, ESR1, EWSR1, F3, FH, FOLH1, FUS, GADD45B, GADL1, GGT1, GGTLC3, HDAC9, HHAT, HIF1A, HMGA2, IGF2, IL1R1,
INSRR, KIT, KRAS, LATS1, LEF1, LMOD1, MBD1, MDM2, MED12, MET, MRC1, MVP, MYC, MYLK, MYLK2, MYLK3, MYOCD, NACC1, NDC80, NKX2-5, NPAS2, NTRK1, PCP4, PDCD4, PDGFB,
PDGFRA, PEG10, PGR, PIK3CA, PIK3CB, PIK3CD, PIK3CG, PLAG1, PNPLA2, PPP1R12A, PTEN, RASSF1, RCBTB1, ROR2, RRAS2, RTL1, SCN1A, SERPINE1, SETMAR, SLC25A11, SLC29A1, SLPI, SMARCAD1, SMARCB1, SNAI2,
SOCS3, SP3, SRF, STAT3, TERT, TNS1, TOP2A, TOPBP1, TP53, TP53BP1, TP63, TP73, TRIM63, TYRO3, UBASH3A, USP18, VCAN, VDR, VEGFA, VIM, WDR20, WDR48, ZEB1, ZEB2, ZNF250,
ZNF281
